Organism: Homo sapiens
Source: Enrichr library Rummagene kinases
Set type: gene sets mined from supplementary tables of open-access papers
Resource: https://rummagene.com/

Genes (23):
KMT2A, KMT2C, MBD1, MCL1, MDM2, MDM4, MEN1, MET, MITF, MLH1, MLLT10, MMP2, MN1, MPL, MRE11, MSH2, MSH6, MTOR, MTR, MTRR, MUC1, MUTYH, MYB

Set: PMC8209618-CAM4-10-3839-s001.docx-3-MARK4 MARK4
Study: PMC8209618
